167 min post first-cleavage Ce
Caenorhabditis elegans, WormBase development annotations

The time period encompassing the 167th minute post first cleavage at 20 Centigrade with respect to Sulston's lineage tree.

Identifier: WBls:0000278
Parent terms: is a occurrent; is a C. elegans life stage occurring during gastrulation; part of gastrulating embryo Ce

Genes expressed at this stage: WBPaper00040986 (102):
- alr-1 (Homeobox ARX homolog alr-1)
- aptf-4 (Transcription factor aptf-4)
- attf-2 (AT hook Transcription Factor family)
- attf-4 (AT hook-containing protein attf-4)
- B0310.2 (C2H2-type domain-containing protein;Putative zinc finger protein B0310.2)
- C25D7.10 (TPT domain-containing protein)
- C50F7.5 (Basic proline-rich protein)
- cdc-5L (Cell division cycle 5-like protein)
- ceh-21 (Homeobox protein ceh-21)
- ceh-27 (Homeobox domain-containing protein)
- ceh-32 (Homeobox protein ceh-32)
- ceh-36 (Homeobox protein ceh-36)
- ceh-41 (Homeobox domain-containing protein)
- ceh-43 (Homeobox domain-containing protein;Homeobox protein ceh-43)
- ceh-6 (Homeobox protein ceh-6)
- cep-1 (Transcription factor cep-1)
- cnd-1 (Neurogenic differentiation factor 1)
- cwn-1 (Protein Wnt-1)
- dhhc-10 (Palmitoyltransferase)
- die-1 (C2H2-type domain-containing protein)
- dpl-1 (Transcription factor dpl-1)
- dpy-31 (Zinc metalloproteinase dpy-31)
- dsl-1 (Delta-like protein dsl-1)
- eef-1A.1 (Elongation factor 1-alpha)
- egl-27 (Egg-laying defective protein 27;GATA-type domain-containing protein)
- egl-5 (Homeobox protein egl-5)
- elt-1 (GATA-type domain-containing protein;Transcription factor elt-1)
- elt-2 (Transcription factor elt-2)
- elt-6 (Transcription factor elt-6)
- end-1 (GATA-type domain-containing protein)
- eor-1 (C2H2-type domain-containing protein;Zinc finger protein)
- F16B12.6 (DUF7747 domain-containing protein)
- F21D5.9 (C2H2-type domain-containing protein)
- fkh-4 (Forkhead box protein fkh-4)
- gadr-1 (pseudo)
- glp-1 (glp-1/Notch intracellular domain)
- his-72 (Histone H3.3 type 2)
- hlh-1 (Myoblast determination protein 1 homolog)
- hlh-26 (Helix-loop-helix protein 26)
- hlh-3 (Helix-loop-helix protein 3)
- hmg-1.2 (High mobility group protein 1.2)
- hmg-11 (HMG)
- hnd-1 (Hand transcription factor 1)
- hsp-3 (Heat shock 70 kDa protein C)
- irx-1 (Putative iroquois-class homeodomain protein irx-1)
- isw-1 (Chromatin-remodeling complex ATPase chain isw-1)
- lin-1 (ETS domain-containing protein)
- lin-11 (Protein lin-11)
- lin-13 (Zinc finger protein lin-13)
- lin-26 (Transcription factor lin-26)
- lin-39 (Homeobox protein lin-39)
- lir-2 (C2H2-type domain-containing protein)
- lsy-27 (Zinc finger protein lsy-27)
- mab-5 (Homeobox protein mab-5)
- madf-10 (MADF domain-containing protein)
- mel-28 (Protein mel-28)
- mep-1 (MOG interacting and ectopic P-granules protein 1)
- mir-57 (ncRNA)
- mml-1 (BHLH domain-containing protein;Protein WBSCR14 homolog)
- moe-3 (CCCH-type zinc finger protein moe-3)
- myrf-2 (Myelin regulatory factor homolog 2, N-terminal)
- nfyb-1 (Nuclear transcription factor Y subunit nfyb-1)
- nhr-2 (Nuclear hormone receptor family member nhr-2)
- nhr-23 (Nuclear hormone receptor family member nhr-23)
- nhr-25 (Nuclear hormone receptor family member nhr-25)
- nhr-57 (Nuclear hormone receptor family member nhr-57)
- nhr-68 (NR LBD domain-containing protein;Nuclear hormone receptor family member nhr-68)
- nhr-69 (Nuclear hormone receptor family member nhr-69)
- nhr-79 (Nuclear hormone receptor family member nhr-79;Nuclear receptor domain-containing protein)
- nob-1 (Homeobox protein nob-1)
- pal-1 (Homeobox protein pal-1)
- pax-3 (Paired box protein 3 homolog)
- pbrm-1 (Bromo domain-containing protein;HMG box domain-containing protein)
- pes-1 (Forkhead box protein pes-1)
- pgp-2 (ABC-type xenobiotic transporter)
- pgp-3 (Multidrug resistance protein pgp-3)
- pha-4 (Defective pharyngeal development protein 4)
- R144.3 (C2H2-type domain-containing protein)
- rbm-26 (C3H1-type domain-containing protein;RRM domain-containing protein)
- ref-1 (Regulator of fusion ref-1)
- ref-2 (Zinc finger transcription factor ref-2)
- saeg-2 (Suppressor of activated egl-4 protein 2)
- sdc-2 (Sex determination and dosage compensation protein sdc-2)
- sdz-28 (BTB domain-containing protein)
- sdz-38 (C2H2-type domain-containing protein)
- sea-1 (T-box transcription factor 18)
- skr-8 (Skp1-related protein)
- sma-9 (Transcription factor sma-9)
- sup-37 (C2H2-type domain-containing protein)
- swsn-7 (ARID domain-containing protein;SWI/SNF chromatin remodeling complex subunit swsn-7)
- T22C8.3 (C2H2-type domain-containing protein)
- tbx-11 (Putative T-box protein 11)
- tbx-37 (T-box protein 37)
- tbx-38 (T-box protein 38)
- tbx-8 (T-box transcription factor tbx-8)
- tbx-9 (T-box transcription factor tbx-9)
- tlp-1 (Zinc finger protein tlp-1)
- tps-2 (Alpha,alpha-trehalose-phosphate synthase;Trehalose-6-phosphate phosphatase C-terminal domain-containing protein)
- unc-130 (Forkhead box protein unc-130)
- vab-7 (Homeobox protein vab-7)
- zip-9 (BZIP domain-containing protein)
- ZK185.1 (C2H2-type domain-containing protein;Coiled-coil domain-containing protein 52)
